Gene list: PBMC-L1-other T Cell
Species: Homo sapiens
Database: Enrichr library Azimuth 2023
Set type: marker genes of a cell type
Resource: https://azimuth.hubmapconsortium.org/

Genes (9):
- CST7 (cystatin F)
- GZMA (granzyme A)
- GZMK (granzyme K)
- KLRB1 (killer cell lectin like receptor B1)
- KLRG1 (killer cell lectin like receptor G1)
- LYAR (Ly1 antibody reactive)
- NKG7 (natural killer cell granule protein 7)
- TRDC (T cell receptor delta constant)
- TRGC2 (T cell receptor gamma constant 2)
